CDK9 (cyclin dependent kinase 9) (part 1 of 4)
Homo sapiens, TFLink, small- and large-scale evidence

Targets (16115):
GSPT1 SNX16 NUCLEOLIN MVK PYHIN1 LUZP1 TRPM2 NMD3 SLC5A2 CMC1 ARPP19 NFAM1 RNF213 CCDC71 NME2 DDX39B MIMS1 BLOC1S2 SMC4 ZBTB17 MTF2 LHFPL5 NEK5 ESPNL VEZF1
IL16 MYOZ3 TARDBP FAM227B GTF3C2 ZBTB9 IFT20 APOOL UBE2Z DGKA UBTF HSPA8 ZNF530 RTN4IP1 TOP1MT HEG1 KANK3 RAD52 FAM237A PITPNB GATD1 IL38 FECH SLAMF6 CRY2
KDF1 GSTP1 SSR2 UBXN10 MLF2 IFI27L1 LRRN4 LDAF1 PLEKHH3 HEATR4 ZMAT2 MTRES1 LRRC32 AP3D1 ATP4B INTS11 ZNF721 MARK4 IGSF1 SGPL1 MATN4 NECAB2 CAND1 HTATSF1 PJA1
MYO1F PPARG TEAD1 ADGRB3 TRAK1 MTUS2 ADGRE1 RNF24 DNAJB11 TADA3 MOB4 SMG6 MRGPRX2 EIF2AK4 A2M ACTN3 SLC44A1 EHHADH BNC1 C2 GPR6 CIART DNAJC1 RORB SKOR2
MMP23B GATD3B TRIQK WDR6 STARD10 GDF5 GNPNAT1 SOX10 RASAL3 SYP NLRX1 DMWD LIMA1 GPBAR1 KIF6 MAP3K15 BLVRA ERCC6 RHBDL1 ZMYM4 MYL12A RBBP9 THAP8 PUDP FGF11
PER3 GLE1 OGFR ASPM PHOSPHO2 PAIP2B NUDT3 ETV6 PLSCR2 KCNH1 TMEM271 REEP5 BBC3 NKX2-1 TSPAN14 ZFYVE26 CRIP2 NMNAT2 MOB3B CMTM6 LRRC27 SLC7A10 RHNO1 POLR2B GPATCH8
FSCN2 OR3A2 CNOT11 HOXB13 NADSYN1 MTFP1 TMEM45B MATCAP1 CPM TRIB2 ACTR3 TRAJ6 ERICH4 KCNH8 DDX3Y PSMD12 KRABD3 ANKRD28 CSF2RB CFAP36 BARHL2 ZNF772 RPL22L1 AHCY RPAIN
IMPA2 GNB3 SPON1 CHPF ARL16 SESN3 PDGFB CPA1 MACF1 MED10 UFSP1 SEMA5B ADGB CENATAC TMEM65 SEC62 KDM1A DCTN1 PXN SLC22A11 PGK1 SLA TMSB15B FOSB DNER
TCFL5 SAMD14 ZMYM3 HMOX2 CD37 SCML2 IRX5 SCAF1 VSNL1 TCF20 TXLNA H2BC21 OXGR1 KIAA1549L IFT80 CELF5 CHST10 PYDC1 MIER2 PTH2 DNAJB13 OGDHL TEP1 AMPH BTN3A3
MTHFS CLDN9 TTYH3 NFKBIL1 HSBP1L1 MAFB ZNF251 TMEM150A DRG2 RASSF2 PARG RAB22A VMO1 E2F7 OSBPL2 AIMP1 SLC9D1 KDSR CHRDL1 TNFRSF1A NICOL1 GSAP HMGA1 SESN1 PEPD
IRAK3 CNBD2 OIP5 RASSF4 INO80B SHMT2 SLC35E3 TUFT1 PAIP2 ATXN2 NBAS ZNF559 OR2V2 SIRT2 AARS2 CIMIP2A AOC3 RCN1 GPR26 MKKS CDS1 IMPACT PHF14 SNX1 PHKA1
CANT1 LCN10 CEP72 CFAP161 WDR43 CLHC1 ATP2B1 ZNF605 SUSD3 YTHDF1 ENY2 GAB2 DHFR2 ERG SHLD3 FXR1 ADRA1B FRAT2 KANK1 MIPOL1 MAG FHAD1 MT-ND4L RFX1 JAKMIP2
HSP90AA1 ATP2C1 PI4K2A LRFN4 CHCHD6 E2F3 HSPA1A ODF2L RAB4A EIF4EBP3 CXXC4 CD6 PCMTD1 PMAIP1 ADAT2 CNIH2 MMP15 FOXL3 NTN5 RASSF1 EFCAB11 TRAM2 TAF4B ZNF792 CCND2
CARMIL2 TAF7L OCSTAMP SREBF1 TTC32 SH2D6 MED8 PBX1 UBE3B NTF3 GPRIN2 ACAA1 CES3 FOXF1 MARS1 FCER2 KIAA1191 CALM1 TUSC1 CPS1 CHTOP ELK1 SPATA4 FAM124A GSPT2
MPND SEPTIN7 PPP1R14B HTR1E AQP11 SIDT1 B9D2 GMPPA BEX4 TMCO1 CD7 FAM86B1 ERCC2 FAM89B MAGEB2 NHLRC4 NTSR1 TDRD10 TP53INP1 HIBADH FZD7 ERP27 NECTIN1 GCNT7 KRABD2
CEMIP2 GRIK3 DENND4B LONRF1 LHX8 FKRP RASL10B ASCC1 SMARCA5 SCARF1 TG MT-CYB SAP130 DHODH CTNNA3 UCHL1 SF3A1 ETNPPL NAP1L4 GOLGA7 BBS1 GPR161 WIPF2 EXOC3 PABPC5
MCM5 PHOX2A WWOX FAM163B IFT70A ACAA2 ZNF273 TYW5 FLYWCH2 HOXA7 CHST12 NTRK1 CPSF7 TARS2 ITFG1 VAX1 TMEM215 ZBED5 POLDIP3 TP53I13 SIRPA CCN5 TRIM50 DARS2 TEX52
SCAMP4 PATZ1 AGAP1 DDX43 RETNLB CILK1 INO80C HEATR5B POLR1F ARHGAP26 WDR41 MFNG USO1 NUDT17 FAM219A MAPRE1 RADX SCAMP2 ZNF641 PSEN2 STARD13 IGLV3-25 ITGB1 MACROH2A1 PRPSAP2
HNRNPA0 MRPS21 TMTC3 DLEU7 JUND KXD1 GRM4 FOS MGAT4C CGN VTI1B ZNF239 VCAM1 CEP97 HES2 NCF4 RXFP1 TPK1 CARD9 SLC2A9 FEM1B H2AZ2 SARM1 ASB8 RIDA
MAGIX TP53INP2 CFH H2BC9 ABCD2 JTB RASGRF2 TNRC18 MB21D2 TNS3 MRM1 PPP3CB EPHA10 PI4K2B GOSR2 CBR4 CA10 CLPX PLD4 ZFP41 FCHO2 MED11 CUTA LRRC37B CTCF
HDX PIM2 TNFRSF10A RPL24 RAB26 KCNJ15 CPNE3 CLN3 MRPS35 BRWD1 LILRA2 ZNF318 CYB561 TRIM7 PDGFRL POLR3E ITGBL1 SLC2A4RG CTTNBP2NL EFCAB10 COA4 ARPC4-TTLL3 RAMP2 ARHGAP28 PGAP3
FBXL7 CD2BP2 ACKR3 ZBTB14 MT1X UQCC3 DZIP3 UBE2V2 EXOSC8 HPGD CCDC150 BAIAP2L1 C6orf132 TMC3 PNO1 SCYL2 SAMD8 OXCT1 VPS41 MCMBP TAF1A FOSL1 ASGR1 MYCN POLDIP2
ENHO MSMO1 HNRNPA1 ZSCAN26 PRR14L KIF26B HECTD2 RIN3 SIN3B SERPINF1 ZCWPW2 LRRC8E SLC35B3 COL4A3 BARX2 CORO2A GALR2 NUMB ANP32A SACM1L TRMT112 FBXO39 ZDHHC7 NTPCR HGS
PTDSS2 NFYC GPR82 NAT1 TRMT61A TRAPPC2L NRL AZIN1 MERTK CNGB1 LATS2 NDUFS1 MBD3L1 BCOR DPM3 HIF1AN CDH5 FBXO30 SPPL2A HTATIP2 RAB34 CD46 CMC4 CETN3 GTPBP1
PFDN1 SYTL4 PPP1R9B TMEM254 CDO1 KLHL11 DNAJC27 NDUFA5 BMPER HOXD13 PPP2R5D MRTO4 CMTR1 S1PR5 NSF PEX10 KLHL7 DHX16 SPATA12 BST1 NRF1 RAD50 CLSTN2 TSHZ1 CCR6
HELLS ZBTB10 GAS2L3 ACVRL1 UBE2W CASD1 SLC44A3 VTN EML6 AGK KISS1 IFI27L2 HSPBP1 AICDA TMCO2 SNRPD1 NPAS4 ZNF276 YLPM1 C1QTNF8 EIF1 COL27A1 SMAP1 CCL3 PTPRN
ZEB1 ENOX1 RNF115 DDX47 SLC51A KDELR2 FBXO32 DYNLT2 PTGES2 SP9 MREG HOXA4 UCP2 LMO3 RHEB CXCL1 GATB EXOC5 DGAT2 TRDV2 RNF223 DHPS SRSF8 PRR23E SFXN5
AKAP12 CYP2W1 MIF4GD SLC25A32 DTX4 ELP5 CD93 PURG KDM4C NT5DC2 SLC1A2 SMIM19 PCSK4 CDAN1 SNAI2 NACAD ELMO1 CRACR2A CD163L1 ATOH7 CERS3 CHRNA6 SLC25A10 NXT2 LGALS3
FCRL1 SGSH NIBAN2 SLC1A4 KCP TIGD3 SARS2 SEC31B ZNF248 CLDN23 FAM124B TTC17 KDM5C APOBR EIF4EBP1 STAT4 TSHR SEMA6B GPR55 TMEM41B H3C1 RAPGEF3 IL1B ARPC5L IGLV3-32
CASP2 SMARCAL1 TTC23 PCBP4 PRRG2 SKIL SYT12 TRAV6 PCGF5 BRD4 SINHCAF APBB3 ST6GALNAC4 ZSCAN29 VPS51 XAB2 ARHGAP44 ENTPD6 DCC PDE4B SLC38A9 KDM4D TEX56P RSAD1 TRAF6
PTCRA TBX20 RNF144A GARIN5A SRGAP3 EPB41L4A DAD1 RRP1B ZNF497 NKAPL TMEM94 C5orf58 GPBP1 PAPSS2 IL24 GARIN1B METTL14 NEK10 CIP2A MRPL37 CCL3L1 CCDC154 FGFR1 PRDM2 TC2N
VPS35L C8orf58 VPS16 DESI1 ESYT3 PGAP4 BUD23 ATXN1 TMTC2 IGF2BP3 MAP3K2 C1QTNF9B UFC1 CCNG2 TRAPPC14 ARRB2 ADARB1 HYDIN RNF41 MEOX1 MRPL53 ORC2 TUBG1 CYP11B1 SLC25A35
GREM1 MLNR CD300E MORF4L1 TMEM185A PFKFB1 ZNF703 PLA2G7 FOXN1 RELL2 TRAV5 CTDNEP1 CARF GFM2 CUEDC2 ANXA6 EAF2 PPFIA1 AP1AR MRPL42 DLGAP4 RPL37 HYOU1 DDX4 COMMD2
EPHA7 ZNF576 ANKRD20A4P WDR3 ZBTB37 UBXN8 NUBP2 ANKRD30A ST13 ALOX15 DHX38 CYP4F8 INTS13 HRH1 OPRD1 TAF1 MAJIN RRP15 SAE1 OTUD6B TM4SF19 ESRRB ARPIN CCDC137 CTIF
BAG1 SCD5 KDM2B GRK1 DNAAF2 MYORG EMB HOOK3 SYNE2 OTOS COX10 ZNF654 CHRAC1 ST6GALNAC2 TMCC2 NPHP3 PURA SNPH POLR3G CHRM2 GNS MARCHF11 TFAP2E CCT2 SMG1
CFAP44 RPL8 ALG14 NDUFS2 KCNV1 AGBL3 ATP5IF1 GGACT RIMOC1 ANKRD20A8P HPCAL1 CSNK1D KLF6 MYADM TLDC2 RPL39 WDR44 NFRKB BCL2L13 XPNPEP3 SIRAL2 METTL6 NETO2 NAALADL2 LAMTOR2
ICAM1 PGAP1 UNK MCM6 ERMP1 SLC4A1AP FKBP1C ST7 NAA60 TNS4 TMEM139 MACIR BTBD2 ARSB CYCS SLC36A3 YIPF5 FLOT2 ATG4B LIME1 SNAP25 RPL4 PLEKHG2 IL11 NCOA3
TSEN34 TMEM267 DCTN4 GFOD1 CCR3 TMEM115 ZC3H4 TRIM16L OAZ1 ARMCX2 CTXN1 RING1 DPYSL5 TAF9 TVP23B THOC3 KRTAP12-3 STAR CTSH SHANK2 ATP6V1A SSTR3 PHLDB1 VASP CFP
PTPRN2 TRAPPC6A GANAB TMEM184C SLC48A1 KMT5C CENPP NTMT1 RPS4Y1 LPCAT1 FGF20 RAB21 LAMC2 ACTRT2 DUSP18 KCNK17 CCSER1 TIGD6 SMYD3 VIP MAP2K1 UBE2E3 HACD3 UNC119B CLGN
ADCY4 SPX NR2C2AP AP5S1 APBA2 TAF2 TRIM13 TRIM65 HBB CCNB2 PSMD8 ANK2 ZNF136 ST8SIA2 CLEC4G LSR ASB18 C1orf216 ZNF282 FNIP1 ADSL SPRR3 ADRM1 CTR9 GGA3
AGO1 CA14 SECTM1 OSTM1 USP54 ZNF579 HSP90B1 YIF1A ACOX2 CISD1 BRAF NUDT5 MLIP IL17RD ZNF585B R3HDML VENTX RIPOR2 CUBN BRD3OS RHOH NEIL2 CLEC4D RESF1 MTREX
ABCB6 INA POLRMT MED27 GLUL LMF1 CFAP53 RNASEH2B CCL27 SGCA PTAR1 POLR3H ALPK1 GNA13 CLN8 NME3 RAB3C OSGEP PGS1 GLRA3 SLC19A1 PROM1 COX20 ZNF134 CES1
GATC YPEL2 MUC4 CYP17A1 IL13RA1 TINCR OMA1 SOCS6 KLHL27 LTBP2 TBR1 AP1S3 IFITM2 MYO1C KCNJ3 IQCB1 RAPGEFL1 TRPV2 ATP5F1A TSLIG2 MT-ND3 TYW1B MYRIP MARCHF4 LY86
ZBTB35 VPS50 GTF2A1 ELAVL4 MRPS25 BEGAIN C5orf63 HLA-A ZNF18 FAAP20 CBX2 ANAPC16 GPAM ZSWIM9 C9orf153 RBFA TMEM138 MED9 TRMT44 PTF1A TACR3 SNRPB SPATA31G1 SFXN3 AFAP1
CDADC1 SMIM9 PCNP TIMP3 FBXO4 CTPS2 PPIB PIM1 CHSY1 KIFC2 SHISAL2B TMEM120B ACAP1 FOXL1 FAM3A WAS MAX RASD1 ALDH1A3 GPX7 WEE1 IL1RAPL2 ELOF1 TCEAL9 GHSR
SLAMF9 DBN1 GP1BB PAGR1 SEMA4C TMED4 CARD17P MYF5 ALDH1A1 TEC PHYHIPL GSK3A C1GALT1 VSTM2B ANTXR2 HOXC9 MDFI TSNAX-DISC1 SLC25A3 GPR87 TOR1B STAT2 STAM NSUN2 HNRNPDL
EML3 LRRC49 SERPINB9 PCDHAC1 MCUB SPATS2L FANCI TRABD2A CFAP45 TIFAB GSE1 RPF2 POPDC3 TRIB3 LRFN3 EPS15L1 WT1 ZC3H12C BAD SNRPC MFAP2 E2F2 COMTD1 MANSC1 RTP4
SZT2 FANCL SAXO6 B3GLCT IGHV4-34 FOXL2 ANAPC1 KPNA1 PRDM16 HMGB1 RLN2 BAG6 TSPAN10 RAN PHLDB2 RUMY2 WHRN SPINK4 CTRB2 DCP2 CBLN2 SLC49A3 TRAF3 PDE7A SPP1
NOTCH1 DUSP15 HSPB1 IRF2BP1 ACCS CHD6 CSKMT NLRP1 CCDC83 VPS72 GNL3L TAX1BP3 PRKD2 CFAP43 EGFL7 PPIL4 TNFSF14 ZNF628 GTPBP2 LASP1NB WNK2 SERTAD2 ACP3 ST6GALNAC6 RHOV
ZCCHC4 SEH1L HSD17B12 RGS14 TFR2 DYNLL1 BTBD19 RPGR CD58 CHKB RSPO4 IGFL4 NSMCE4A MRGBP CFAP276 USP10 SERPINA3 FBXO34 IGLV7-43 LRP1B NONO KRT72 RABIF TTC33 TTC34
GNG4 CYP20A1 CUL2 LIN7B ZNF230 POU2AF3 VWA2 DAPK2 CFAP157 ZNF280D NUCB1 ZNF502 SMIM26 MAF1 UAP1L1 RRBP1 CD2AP TDRD12 CD44 TRIM33 LRRC3B OBSCN-AS1 ATRNL1 GTF2H1 TIMM17A
RELN SYT10 TYROBP ENPP1 ZNF526 PSPH PCDHGB6 SHOC1 HADH S100Z ZNF48 CD300C FRK CFAP206 COPS8 TNKS DECR1 CREBRF CIPC CMTM8 RPEL1 ENOPH1 ACD PTS LIPA
RAB1A RAD9A ASCL2 ASAH1 DRC3 MPV17L2 CTDSP1 PLPP7 FNTB PMP22 PODXL2 SPAAR PPP1R12A PLSCR4 UBE4A PTPN1 SLC30A8 KCNG1 WASF3 COPS2 COASY NKD2 TK2 TBC1D8 GIPC3
STRIP2 PLIN4 DNASE1 KHDRBS2 IGLV4-60 DFFB PGRMC2 NUDT22 NBL1 DDX59 STARD9 UTP4 DCAF6 KPNA4 TBX5 MBP FBLN5 CD5 EEF1E1 PUS3 ADAMTS18 ITGA8 KANSL1 LMO2 BLTP3B
SLC34A1 RNF149 SMC6 SUDS3 HNRNPUL2-BSCL2 MICAL1 CHD3 C1QL2 ASPA SKA2 ITLN2 EMC1 SHANK3 PLGRKT RECQL5 RTCB RBMX2 STAT5A BMP7 PLXNC1 ZKSCAN7 SMCO1 EMC2 CARMIL1 APEH
JSRP1 CHMP6 MAPK8IP2 CYP19A1 MRO PANK3 LRP3 RUNDC1 SLC46A3 CDON PAH EPSTI1 AQP5 SDHD TXNRD3 KRTAP6-1 UBE2F CENPBD1P VAX2 WDR48 ZNF699 MARCHF9 PBX3 SCGB3A1 NAE1
TFF3 NELFB P3H4 TMF1 AMBP DNAI3 MAFA COL21A1 MAP3K20 DEGS1 NEFH REV3L C14orf119 ENKD1 WDR45B USP51 PGGHG TRIM36 UBASH3A CAPNS1 CLDN22 STARD7 EID3 AMN1 ANKRD13D
PDILT EXO5 KLRC4-KLRK1 PARD6B CSTF1 MED26 ARFGAP1 AGMO ZNF275 HOXB7 SLBP TRAFD1 PSPN RSF1 PLAC8 GPR68 SLC25A25 RUFY1 DMBT1 SLC38A8 GRIN2D ATL3 FBXO31 PDK4 AIG1
MRPL24 TRIM22 SETD9 PITRM1 XIRP2 SLC39A9 CNOT6 MON1B NDUFS6 CNKSR3 SHISA8 GTF2I CHRD PWWP3A WDR45 ANKRD17 DRAM1 MLST8 CSRNP3 STYK1 NPC2 LTV1 UPF1 ADA HEATR9
THOC2 SIAH2 TEAD3 TP63 SLC15A4 EMCN ILRUN PCYT1A BBS9 TUBGCP5 JPT2 KIAA1217 GCAT ABCB7 DAPP1 NIFK UBN2 SLC1A3 KLRK1 ETNK2 NPW TMEM14C ETAA1 TARS3 SLC25A6
LMNA UBE2T MACROD1 TPD52L1 CADM3 ZCCHC17 LAMTOR4 ADRA2C UBE2B FAM13C ZNF234 CFAP96 WRN DHX30 SH3TC1 PCF11 CD164 OTULIN ZNF816 BBS4 CMTM2 RAF1 SYNGR4 SLC25A29 ENPP5
CCDC191 UQCRQ IFNAR1 CACNA1S SMIM12 EFCAB7 TMEM278 TSPYL2 SYDE2 NKD1 GRM2 EIF2S3 LPCAT2 BMERB1 OXSR1 WNT5B CD8A NASP ATP13A3 DCDC2 SLC26A10P TMEM18 UTP6 GAL3ST1 ARL14EP
INPP5J CSDC2 MAB21L2 BIRC6 TSPAN18 C22orf46P MPPE1 GLUD1 HCK GTPBP10 OLIG2 PERM1 GNB5 KCNE1 SLC4A7 HTRA2 CPEB4 RALGAPB RAB8A TMOD2 PFDN5 SSB SYNC FOXQ1 MEX3A
ZNF442 ZNF800 GRK3 ZNF521 ATG101 ZBTB11 EBP BRINP2 UFL1 ARSG C2CD3 RILP GPR63 SLC16A14 RAB5B NUDCD3 ATP6V0D2 VAV3 NEIL1 CASP6 ANKRD33B ZNF788P YME1L1 MIP ARHGAP18
GGT6 HSPG2 SLAMF7 STARD4 YEATS2 GDAP1 STXBP1 ARHGAP15 UBE2D2 SLC30A7 PIM3 PKP3 TMEM126B IKZF2 ADSS1 SEZ6L2 PSTK CSF3R GSKIP DPM1 TTC29 ZC3HC1 RGL3 C6orf118 SNRNP200
MSANTD3 HMGCR RPS4X EXOSC9 SPMIP4 ZNF888 NUP54 CCNB1 FBXL6 ZXDC DBR1 PDGFRA DTL UBQLN2 P2RX2 SLC7A6 TMEM175 CADM1 HCAR2 SLC46A1 TEX12 BCL9 RHBDF2 GPATCH3 DPF2
NPR1 ITGB3BP CEP128 CHRNG DSE NIPAL3 TSPAN7 RCBTB1 PRCD HTR6 SCN2A RAD17 ARHGAP12 ZNF77 C16orf86 TMEM154 UGT3A2 TMEM87B CLEC2B SNRNP48 PPP3CC GPRIN1 COG3 DNAJC8 GALR3
RSPH14 PDE8B RFFL ZNF26 TRIAP1 IL12RB1 RC3H2 SERPINB8 PLCH2 CALHM2 PLA2G2E CGGBP1 KLF8 TKT LENG8 DUS4L PTPN21 HELB CNN1 MID1IP1 NUDT16 BIN3 CD36 MSX2 TRBC2
PMEPA1 SNX24 TMEM259 TNFRSF10D RPL13A NPAT ACBD6 TMEM200A JMJD7 PAK3 RAB11B CDKN2A LSM8 ALDH1L1 LIN52 MAF AP3S1 RAB44 BCKDHA ZSWIM1 EOLA1 LZTS3 BCL11B PELO PNPLA1
SERPINA7 KCTD14 TCEANC2 ACTR8 PPP1R16A VCL ASAH2B FAM81A PLEKHG3 PLCE1 ACIN1 MRPL14 KIF5B TMEM126A ZFTA C2orf68 MARS2 C1orf52 PSMD2 STAC2 ERC2 SMCO4 S100A14 KHDRBS1 GSG1L
SQLE TIGD7 PLD1 GPR107 CELF4 ELAVL2 PTGER1 TTYH1 HAS1 GSDMD XPO5 USP29 MS4A4E KCNH2 PARD6A TIMM44 TINAGL1 TULP3 P2RY1 CCDC57 PRSS2 NXN CDK1 CHM DDX17
CPXM1 LIPE SLC71A3P IQSEC3 LZTFL1 ANO3 FRMD8 NF1 RGS22 TMEM222 NTS TTLL5 CRACR2B PMS2 CFDP1 IGFLR1 RPL6 APELA STPG4 NDUFA7 EIF5B NSUN5 HMSD MEGF8 RNF32
TMEM258 ZNF491 MGAT4D AGT ZC2HC1A BCL3 RAB10 ZNF574 PHF20L1 TEX264 RGS2 GNL2 DUOXA1 SREK1IP1 CCDC86 RHPN1 NBPF14 CRYBB2 AKAP8 MIPEP NCOA1 NUP214 NFIB QSOX1 SFI1
ASPNAT JAKMIP1 RHPN2 HERC2 DAND5 ZC3H10 OS9 C1QL1 ZNF556 PPEF1 CNOT7 DPH7 ZFR2 CREG2 FBXL5 CFAP97 USP1 MEIG1 MTARC2 TXNDC12 SNW1 MSRB2 CCDC85B PITPNM2 IL7R
OLFM2 NXT1 MTMR9 DMBX1 ATP5F1B MANF GFRA1 TMEM196 MAPKAPK5 TAF3 C19orf73 SPACA5 PPP1R9A TCP11L1 NLRP14 ADAM15 HYCC2 MAFF TIE1 EHBP1L1 FRMD3 NUCB2 DCAF8 ANKRD2 TAGLN2
IFIT2 MYO10 ZNF581 KCND2 HNF4G CIMAP2 MXRA8 C19orf25 ITK MFAP3L CTSG ZNF461 ABHD18 PSMD4 GRIA2 ZNF700 HMHB1 CENPA IGF1R LARP1 SIRT4 NALF2 SRSF7 IGLV9-49 FOXJ2
ATP1B2 MICU1 ABITRAM AKAP5 EXOSC4 PCP2 MRPS27 ATAD3A ACOT8 CBL PRPF38B POU2F2 PRUNE1 PRDX4 SSUH2 ESR1 AP5B1 KIF14 ACOT12 PLEKHG1 SOX9 CHD2 B3GALNT2 RPL11 ZNF280C
JMJD1C YIPF6 CLCN3 SOX17 BLOC1S5-TXNDC5 NOP9 GLDC CHST11 TTI1 IL1RAP AP3M2 FOXJ3 AMIGO3 TMEM255B BEST1 TIMM13 TP53I3 CASP3 GMFG PHOSPHO1 LZTS1 LGALSL USP31 LDHC PCDHGA2
ZNF304 LCN12 MTSS2 PGLS WWC2 NANOS3 ATG2A ZNG1C NDUFA13 MPIG6B ARGLU1 CRYBG1 CEP250 PARP12 SACK1B TRAPPC9 RAB37 TSEN54 RTP2 RANBP9 EPHX2 METRNL PGM2 NUDT21 RAI14
GNMT PSMC1 ZDHHC14 ZNF554 LRP8 NBEAL2 PSMC4 SLC25A42 POMGNT1 CSNK2A2 ZRANB3 RNF207 VEGFA RSBN1 KDM2A ARID4A SNRPG LCMT2 LGR4 RMC1 NKIRAS2 RXYLT1 SAP30 TPM3 ALPP
RABGGTA CCDC149 SPOPL SLC11A1 CLCN4 SNX25 LOXL3 PDIA4 HTRA3 SOX12 HNRNPA3 AGTR1 RCSD1 TAF6L ARPC1B MARF1 SYT8 POLG2 CCDC102A PARPBP EPHB3 HR PHACTR3 RPS6 CCDC24
ACO2 EYA3 PRR5 ZNF14 LINC02898 ZBTB7C CSNK1G3 QPCTL PXMP2 COMMD8 TTC12 ZNF607 LTF DLAT SENP1 CDIN1 SEC24D PDGFRB AFAP1L2 ZNF335 ZNF724 ZNF730 EPO TMEM244 PIAS4
SLK PPIL1 MAML1 KAT5 CALM2 ZNF853 TRAT1 MS4A4A AKR7L RFK NUDT7 MT2A NUP153 CEP76 MYOCD ADM2 MRPS34 SARS1 CFAP92 RPL26L1 EFCAB12 IRF4 MAPK12 TTC23L CMYA5
SCFD2 RGS20 NCAPH CHFR LMNB2 ZBED8L AREG SGSM2 GINS2 PABPC1L GALNTL6 C6orf47 MIMS2 ID3 VSIG2 PAK6 CENPV NLRC5 WDR81 PFDN2 OPRL1 NUP205 PAAT NDST2 SNX21
RNF152 ZBED6 DENND10 MPP2 IGLV6-57 SLC6A12 GATM ANO10 GPRC5B TENM2 SH3BGRL RBM11 ABI2 LAMB3 SLAMF8 SLC22A5 SOCS1 C8orf48 ZFAND5 NOVA2 HS3ST3B1 ETS1 RHEBL1 AASDHPPT PTGES3
CROCC SDF2 FAAP100 ABCD1 SYS1 PTBP3 ADAMTS3 CEACAM1 HTR4 DOCK6 CWF19L1 THAP7 DCDC2B B4GALT7 TMEM150B SYT14 GTF2F2 PPP1R35 RHOT1 FOXA1 TRBV20OR9-2 TM2D3 ARHGEF7 TTC9B TSPAN6
COLEC11 ZNF891 EPOR NRIP2 OXSM LINC02694 GSX1 PPP2R5E FAU KDR EEF1AKMT4 CHKB-CPT1B ZNF837 RTL6 C3orf18 SF3B1 UBE2E2 SERPINE1 CACNB2 ITGA2 ARSD ZNF562 AQP7 SDC1 C17orf67
WDR18 FAT4 CRIM1 HS3ST3A1 CREB3 SGMS1 GLDN LOC645967 UTP25 PENK PPFIBP1 RIBC1 PPP1R1A PACRG WDR27 SLC39A14 ZNF347 LRRTM1 SCP2 MAPT KLHL32 MKRN1 TNIP2 SCUBE2 IL10RB
HDAC10 RIOK3 BUB3 OR52R1 MRAS H2BC17 DLEC1 CCN4 LRRC9 TACC3 MZB1 ZNF696 STMN3 TBX21 HEPH GNAI3 TFDP2 P3H2 SELENOT ADCK1 CLIP1 CCBE1 EHMT1 ZNF440 HNRNPD
PLEKHO2 RPA3 SUPV3L1 GPM6B GMEB1 DHRS4 BHLHA9 MLLT11 VWDE PEX19 GRAMD2B GSTM3 TBX15 ITIH1 PPP4R2 GRAMD1B KRIT1 GAMT TCL1A EVI5L NAMPT BCLAF1 APC2 SIX5 RPLP1
TTLL12 STK4 ENO2 ADAMTS2 SLC30A6 THEMIS2 PIBF1 VNN2 NFKBIB NOLC1 CREB3L3 NDEL1 ATP6V0E1 QSOX2 GRM5 SCRT1 LRRTM3 QARS1 POU6F1 TOB2 GNB4 ARRDC4 OPN3 POU2F1 NEDD1
SYN3 CDK3 PCDHGC4 RPP14 UNC5A PTPRB MEGF6 APP TRPV4 UPK3BL1 ATG10 TSLIG3C CPE INKA2 FBXO3 RXRA AANAT SPMIP5 WDFY4 NXF3 ADK TNFRSF13C GPR27 ZFP42 ABHD4
MYCBPAP ZFX HLCS TOMM7 SYNE3 SERPINC1 CRB2 EMP2 TAL1 OSBP2 ULK2 FBXO5 ELAC2 PDP2 MTA2 MRPL4 CCP110 TMEM72 GEN1 SPTB MRPS24 TUBG2 CCL25 ADCK5 AFG2B
HOXC5 CDK5RAP1 AMD1 UBIAD1 LTBP1 ZNF84 TMEM105 ARHGEF10 SIVA1 ZC2HC1C AP4B1 CR2 LRRC26 PTPN4 SCTR KCNC1 HTT DRD1 ABCA3 RABGAP1L MRPL15 PIGBOS1 SYNGR2 U2SURP TMBIM1
TRIM58 CUL4A CST3 TMEM51 BEST2 R3HCC1L ZNF675 POC1B PELP1 TLCD3A MPV17L RAG2 ULK4 HSD17B1 ACRBP ZNF99 CENPQ MRPS31 GCDH TMA7 MSTO1 GALNT3 GGT5 AKR1B15 SLC46A2
CAMSAP1 GCN1 GLOD5 FAM78B ECEL1 BRI3 IGLV4-3 BOD1L1 WARS2 ABCG5 MBNL2 C22orf39 BRICD5 EPHA1 TMEM80 ARF1 ASNSD1 CMPK1 STAT1 ARMCX4 CD8B POPDC1 APBA3 AUTS2 SRSF3
RNASEH2C CATSPERZ SDC2 FTL IGLV2-14 LRP12 FGF10 RNF121 HPF1 CD63 ADAMTS8 CNDP2 RAB5A FGFR1OP2 BTC AMHR2 CD81 UNC45A KLRC1 DHX29 SNAP23 ZBED10P ZNF281 IPMK MYO7A
DIPK2A IGHM UCP1 SREK1 ZSWIM4 PCSK6 USP8 CLDN10 SLC24A2 DDC IGFBP6 FAM114A1 FAM110C TNFAIP2 TMEM39B SRPK3 PRPF19 CHST14 SPC25 OR51E2 KRT78 MYT1L ASXL2 LRR1 HIP1
ARHGEF18 DNAI1 ZNF283 RET CPSF6 TMEM64 PRM2 GIT2 PLEKHG6 ARHGAP20 TMEM82 AMT AEBP2 TMEM269 LRTM1 CYP2B6 GPR162 PRDM5 INHBA DPH2 KIAA1614 RGS9 CD276 GABARAP FRG1
METAP1D GAR1 EFR3A CFAP144 LAIR1 RHEX DSC3 SLC45A1 SLC11A2 DUSP6 TGDS KIR2DL3 ITSN1 RPL18A C19orf81 VCPKMT PHC3 SRC RIPOR1 FAR1 DUOXA2 MT3 TAF5 SMARCD2 SOHLH2
RPL15 ZNF467 LDB1 PRSS21 SESTD1 EPB41L5 SLC25A37 WDR82 FOXK1 NUP160 MT-CO1 RNF34 ANHX STRIP1 C1orf162 RBMXL1 TRMT5 HIKESHI MYL4 COX19 KLC4 MXD3 CTBP1 SLC38A3 ATP1A2
MAPK3 DHX35 ATP6V1G1 LAMTOR1 SFTA2 ZNF264 MRPS22 PIGQ PDPR ERICH6 PLPPR2 CLASRP SUN2 PLP1 TMEM204 DYNLRB2 CNPY4 IFT140 TTC21B PPM1A TLCD4-RWDD3 WDR5B URB1 RALGPS2 NME6
ATXN1L BCL11A KHDRBS3 ADNP RAB40B BIRC5 GRIP1 HMCN2 SLC16A5 GRIP2 RNF10 ANO5 HSPB7 CLDN18 MPG C14orf39 ZNF829 GABPB1 TCF25 RNF2 CD80 EME1 DCAF7 FOXA2 MECR
INTU NKX3-1 SLC12A4 ALKBH6 ZNF639 USP48 KCNMB1 AGAP2 PLEKHD1 TH IKZF1 ZNF787 SLC35E2B GBE1 SSTR4 TSKU HSH2D C1orf198 APCDD1L KBTBD7 IGSF9 GREB1 AK6 RNF175 STAP1
GINM1 GZMB GLRX3 ATCAY ZNF155 MAN1A2 USP14 NFE2L2 CCDC117 CACNG4 C14orf93 L3MBTL2 OSGEPL1 UQCC4 TDRKH ACP6 COMMD3-BMI1 MCTP1 B4GALT3 RAMP1 CALN1 FZD1 IGLV2-23 LRRC1 PDIK1L
ZNF439 MRFAP1L1 FOXI3 ZW10 MEF2A RHO SYT4 B3GALT6 SLC25A28 SLC22A15 PRKCZ PITX1 ADGRG7 GALT UBR7 NENF RGS5 NXPH4 ATP2B2 SCG5 SGK3 LEUTX LTA4H SLC35G2 ATAD5
AMFR ATP11B KBTBD6 UBXN4 SGK2 GDPD3 HSPA1L LNX1 MLEC NUDT8 NOMO3 MAEA TMCO4 CILP2 CIB1 NPC1 MBOAT2 SOWAHD SLC16A9 CSRP2 RAB6A DCLK2 NMI MIS18A RABL6
AMZ2 DHX57 KDM5B COL26A1 MICALL1 BPIFB4 UBE2I ADGRF3 PDE6D NOTUM KCNJ9 ERLN ZNF599 ZC3H11A CDC42BPA GZMM PGGT1B APOM PSMD13 EYA4 RNASEK IGSF6 HK2 MTBP THEM6
EFS NCK1 DOLPP1 GRID2 FBN2 PPP4R3B PDE4DIP LANCL3 RYK IHO1 VMP1 SLC36A4 NMRK1 ERLIN1 INS RSPH6A SGCB SLC29A1 INTS6 PCDH18 IGKJ5 EIF2B1 TASP1 BCAN NOC3L
CNTNAP3B SMIM10 NNAT MFF NMRK2 RPL37A USF3 TRMO PIGF ATF6 PCDH12 GUCY2D MGAT4B ADAD2 CDC7 ALG1L2 PGF C9orf85 DOCK8 FBXO9 BHLHE23 IGHA2 COG6 MUC21 DLGAP2
HMGN4 CHADL VILL FBXL9P DEPP1 TTC39C TBL1XR1 SLC1A7 RBM34 GDE1 DYNLT5 CNST CYBC1 PON3 MRM2 GSDME TTC38 ING2 LAMA4 PADI2 CPNE8 APPBP2 GLB1 ARL6IP1 OCIAD1
NELL2 TICAM1 MAP2 MAP6D1 ATP1B1 CXXC5 KRT18 XPO1 KCNK15 ADRA1A HSPB8 MIGA1 ADPGK DRC7 THSD8 REEP6 RAP2B IL17RB ATF3 IRAG1 SELENOK CORO1C VAV1 LCAT RHCG
STAT6 UPK2 URB2 SLC35A4 PGAM2 ARIH1 SLC25A31 SEMG2 CMIP MRGPRE CCDC124 ZNF549 CDH2 ATXN3 HECA PCED1B SLCO4A1 SORBS1 TLL1 LYZL2 PES1 HNRNPA2B1 FKTN IL19 SYCN
ZFHX2 EGLN3 NEU4 C5AR1 C1orf232 MMP25 PXK EPHX1 PNPT1 ASXL3 PRSS48 DEFB1 ZP4 CD48 ALAD DAP TRAJ54 CCDC194 CEP120 CD68 FAM216A SORT1 CWC27 POU4F3 PGM1
CLDN16 BTNL9 TELO2 ZNF662 RLF IRS1 PFN1 TOPORS SATL1 DNAJC5 ZNF623 PRR14 PARM1 ITGAM BPNT1 FBLN7 PILRA PAEP FFAR4 NBPF3 CGB7 USP34 WDTC1 FRMPD1 CDX1
KCNQ4 TLE6 RAB17 TONSL WDR36 CHMP1B CCNYL1 KANSL2 NOD2 COG8 LILRB1 COLGALT2 CCDC127 ZRSR2P1 MT1H SLC25A24 MAPKAPK2 SENP6 RASGRP2 TRGV9 MCUR1 ORC5 MIDEAS CENPE THG1L
TDRD7 TTC14 GP9 PEX5L TMEM219 MRPL9 XKR9 PTPA SLC66A2 SLC35H1 PRPF40B LOXHD1 RPS6KL1 SDR39U1 CRLF2 MMP8 USP46 ZNF321P WDR83 IFITM10 TAF10 CHMP4A INTS1 SLC4A10 SNCAIP
ZNF536 NOTCH4 GMDS CARD14 CASP9 PPFIA4 ARLN UBXN7 RERGL ART5 SLC7A11 LRRFIP2 ZNF431 PSMC3 GSG1L2 BTN2A2 STRBP SMARCC2 EXOSC5 SNX33 PJVK BTAF1 MAP1LC3A WDFY1 GIMAP1
SCN3A CNEP1R1 ATP5PB EGLN1 CDYL2 FLOT1 SLC5A3 TFPT TCEA3 LYPD3 TMEM161B MELK CEP44 INPP5E HECW1 NAGLU B3GNT6 DYNLT1 C1orf50 GBA1 TMEM165 NDUFV2 CLPSL1 KHNYN EGFLAM
GOLGA8A ID2 COA7 TMEM101 PRH1 TESK1 WRNIP1 CUX2 SPRING OASL FAM3C EIF2B4 NYAP1 ABCB9 KIAA0040 SMARCA2 TTI2 DPP4 DNAJC15 PLOD2 CALCRL CCSAP FNDC8 MTERF3 FBXW7
BMAL1 KCNMA1 RBL1 CAPN2 SLC1A5 NEK9 SESN2 APOB BCORL1 RPUSD4 RARRES1 ZIC2 MED28 C6orf120 ZNF320 PRAG1 UQCR11 H3-3A CEP170 PCM1 PGAM1 M6PR SLC17A1 DBX2 FAM149A
KAT8 BLTP2 H6PD MCPH1 THAP11 TLR3 HYKK THYN1 CMKLR1 ARPC2 CEP70 GPR139 LIMK1 FASTKD4 SMOX HABP2 NUDT2 ZNF471 FAM161B IMPG1 FAM149B1 LTAP1 PLA2G6 CABIN1 HCFC1
IL15RA LIPT2 TAPT1 PTK2 RNF144B SNRPB2 SH2B2 GEMIN5 BRI3BP BDH2 DENND4C ARHGEF10L HOATZ HOXB3 CCDC14 ADCY7 ITGA4 SMC2 TRIOBP FYTTD1 HGSNAT LRRC57 CD82 TRMT9B KIFC1
QTRT2 SP6 ZNF20 DZANK1 EIF6 CARMIL3 COPE MSH6 RNF14 PGAP2 RAB27A ZNF296 SPATA31J1 CALB2 ITGA1 GRIA4 ARCN1 TMEM131L SPATA33 FSD1 MUC5B MARCHF3 SLC5A10 CARM1 CC2D2B
CTDSPL2 CATSPER1 LAT MAOA ZC3H15 UPF2 IGLV1-44 CD1A ACYP1 PSPC1 TMEM170B SLC6A9 HERC4 PRKD3 CFAP184 WWP1 DLX1 ABCB4 SHC1 SAMD15 CLK3 ZC3H11D IMPDH2 SH3YL1 WDR5
TTLL6 EPN3 UROD DNAJC24 H2BC26 GPRIN3 ALG13 LRRC58 SNX20 TUBGCP4 MYLK SLC41A1 SWT1 ZFC3H1 RDH14 SRSF1 YY1AP1 STING1 ERCC5 ZDHHC8 PPFIBP2 RIOK2 TGFBI TCEAL8 EHD4
SYCP2 ZBTB46 SH2B3 CLSPN NCKAP1 MROH2A FABP1 TNFRSF11B VTA1 FAM120AOS ZNF223 METTL15 C11orf91 SIGLEC7 TRIM61 B3GNT2 ZNF680 B3GNT4 TASL FRMD1 KIF1B NUSAP1 FKBP14 TTC28 RAET1G
MMP2 RRAD HMMR PTGS2 SHISA2 SCEL EXOSC2 NEDD4L RRAGA C1orf122 SLC16A6 BAALC PHF5A ZNF469 TRIM2 CASP4 SHH LRPAP1 LRSAM1 ASGR2 ZNF860 TGM5 MPDZ STK32A LCP2
ARHGAP22 MYPN CD163 OGFOD2 ZDHHC17 RAD51AP1 ARNT CPNE5 H2AC1 FKBP4 HDAC7 GLCE CDKN1B ZNF843 THBS4 UQCC5 LENEP ADAM33 SHARPIN TRAPPC5 PLAAT4 MED30 SLC35F3 HTR1B ID4
CPAP DDX3X GSC WWC1 BEND7 XPR1 XK S100PBP CUL7 ANKRD34B ATF6B RGS19 CDC42EP4 LST1 ZBTB25 LMNB1 ACADVL VPS9D1 PXT1 SH3RF2 ASB4 RPS15 CC2D2A MTPAP KCNH4
TSR3 PROC TGFBR2 PRMT7 BBLN DYNAP LCN9 PRDM14 CHRND GID8 NCOA2 CCDC102B CRYBA1 P4HTM GRB14 RRS1 TRIP12 RIPK4 CELA2A TSTD3P RBPMS2 DYRK1A ZNF514 C11orf24 NDUFA12
DAB2IP MUTYH ELOVL1 POLE2 SETD5 KDM6B KYAT1 MACROH2A2 CHST6 CXCL14 MTMR8 RPL7 LYZL1 BRAT1 REG1A LRRC75A MS4A6E SPACDR RDH10 HOOK1 ACSL5 DORIP1 USP41P EXOC6 RWDD3
ZNF75A TMBIM4 SLC9B1 LRCH1 WASHC2A RPUSD2 HMGCL MTIF2 ALDH3B1 LYSMD4 LYLDT1 OLR1 ZNF746 TWSG1 LBHD2 NDUFAF1 PGAM5 CDK5RAP2 MED29 RNF157 TMPRSS4 NEK7 ANXA2R CYS1 EXOSC6
B9D1 CASP14 SAC3D1 PHKG2 ATP5PF CLEC7A VSX1 IGHV3-64D HSD17B10 LSM7 SEC23B ERH LRIF1 MICB B4GAT1 GPR137C H2AC12 PARP3 OTUD7A MAP3K3 RIC8A CCDC121 SUCLA2 RFPL3 RTL10
DMRTA1 LRCH2 CXCR2 GIMAP5 RHOBTB2 PRNT NCKAP5L ADAMTS17 ITGAE VANGL2 ZBTB39 DCHS2 CBX6 ERN1 ARRB1 ZNF266 MTNAP1 ETV7 PROZ PHLDA3 CCM2L PCLO MPHOSPH9 ZEB2 CEP162
SYBU ZMYND11 PNPO SEC23IP NPHS2 VWA5A SHQ1 AEN TET1 PDE5A EBF2 MTTP ALDH3B2 RBP4 CLCN2 SELENBP1 TSNARE1 GLG1 TNNT2 COQ3 SCCPDH TXNDC2 NDUFB9 CSGALNACT1 SETD7
SAXO2 UBL3 AOPEP TRBJ2-2P ZNF219 RPS6KA5 KRTCAP3 ESR2 FNIP2 STAU1 GGH AHSA2P EXOSC3 COPS6 DHX40 YWHAZ TENT5C CYB5A PAX6 USH1G TM4SF4 EREG DCAF5 SEC61A1 ANO4
PRR36 NKAIN4 IARS2 NR5A2 C12orf56 CHSY3 TRPM6 RIMS1 YIF1B KRTAP5-1 YPEL4 DBP CASKIN1 MESP2 MYOD1 DBH HGFAC ADAMTSL3 INPP5F HCRTR1 PGBD5 ZNF830 IGF2 DSCC1 MYMK
FLNA CERKL INF2 SUN5 CIAPIN1 TRAF3IP3 KCNJ6 FIBCD1 IGLV2-8 BMAL2 FAM217B PKP2 ACP5 ITPKA PROS1 NEFL MPC2 LRRC71 NGRN PAWR SLC25A1 PCLAF DHRS11 ATF7-NPFF C18orf21
CDH8 ABHD3 TAGLN3 GPATCH4 ADRA1D ZNF625-ZNF20 MTHFD1 CYP51A1 ATF4 TRAPPC6B RPRD1B KRAS TMEM170A SIN3A NECAP2 LRAT TMEM221 GUCY1A2 NDRG3 EHF ZNF764 GTSE1 MRPS9 PDCD6 CASK
PTGR2 PSORS1C1 NBPF11 F12 TAP2 DDX39A ZBTB34 SLITRK3 HMOX1 PAXX ZNF670-ZNF695 ANGPTL4 SAP18 IDH1 PCYOX1 TRPC5OS CAMSAP2 YWHAG SENP2 PLPPR1 ZNF670 DDX5 S1PR4 SOCS3 TMEM208
SLC49A4 CDHR5 DLX5 ACTR5 SLC7A5 ISL2 MFSD6L TRPS1 NICN1 SOS2 PLXNA4 SRFBP1 NDUFS5 HRAS PPFIA2 MAFK BRSK1 KIF18A PRRC2A INSYN1 ROGDI LMOD1 KIF16B VWA3B MAPK8IP3
ELK3 SRPRB KCNH5 ADA2 ZFP69 PLD2 CNKSR1 FBXO25 PUS10 DGUOK SOX6 IVD ZFAND1 HOXD11 PNPLA3 RAB23 AVPR1B ATG9B YES1 STOX2 CFAP58 FABP6 MCEE RCC1 TTLL13
SLC9A3 LARP4B USP4 PACRGL CDK2AP1 TMEM88 LY6E XPO4 MORN4 ERGIC2 LBH CARNMT1 ABHD12 MXD4 ZNF839 LHCGR TSLP H1-5 GSTA4 ATG9A BRIX1 SF3A3 PPP1R26 GPHN ANOS1
CSNK1E TBCC KLHL5 ZNF76 TMEM102 NPR2 CC2D1A SYNJ2BP NAA15 NUDT11 CPNE1 CHST7 PPCS HKDC1 CORIN ZNF572 RAI1 DISP1 NDUFAF4 TK1 NDFIP2 STX11 NAALADL1 INHA RNFT2
PCDHB2 NUDT4 HAUS8 EPG5 TNRC6B CRYBA2 CHMP2A GPX8 MTHFD2L FBXO17 PLCH1 PJA2 NUP155 NEUROG3 PLEKHO1 SQSTM1 TULP1 C12orf76 TRIR GDF2 ESM1 COL6A1 NOL3 FUS ANKRD39
IGHV3-13 SMAD3 APOA2 STAC MMEL1 NSG1 DFFA STUB1 NDUFC2-KCTD14 SULT4A1 C1QTNF1 NIPBL PILRB MVB12B SLC27A2 TRAPPC11 FGD4 DUSP3 ZBTB45 NOC2L CABLES2 PAPOLB CFAP141 RACGAP1 B3GNT8
GRM8 XDH SUGT1 ZDHHC12 NINJ1 SMARCD1 ADGRF1 WNT9A GSTZ1 MOB1A FBXO10 ATP6V1D ELP3 SLC6A16 NUDC RASL11A SIK2 CAPZA2 TRBV9 MTFMT LHFPL6 ZNF107 EPCAM BRAP SHC3
CENPO NARS1 FYB1 ALDH18A1 SCAPER YTHDC1 C4orf33 SRGN GRK2 USP37 FCRL6 VDR SFRP4 CCL5 CEACAM16 NEDD8-MDP1 PTCD3 SAMD10 SDHC NCKIPSD DCBLD1 TRAJ12 ZNF280A RBBP5 TRAJ11
TFCP2 HEYL DRAXIN ZNF543 IGLV5-45 LRRC3C HEMGN WNK3 SYT15 CSF1 PPEF2 FTH1 SPTBN2 PBX4 MBTPS1 DPCD CNPY1 PRSS57 FBXL8 SPEN MYBPHL ZNF563 SH2D4A LHFPL1 STX4
ZNF57 DRICH1 VGF EMC4 SLC9A6 RYBP ZCWPW1 SSU72 CXCL12 ALDH3A2 DYNLT4 MALRD1 PSMB4 MRPS2 PWWP2A EZH2 MSLNL SLC25A17 MYH14 BFSP2 TMEM260 AMPD2 SLC35E4 TBCK ACHE
PANO1 KNDC1 WDCP SGCE BEAN1 PDE10A SMIM32 NUTM1 TIPIN LYST CD200R1 TTLL3 STXBP5L S100A13 CDC20 AP1B1 UACA IRF3 ZNF793 IER3IP1 ACAT2 PTCH1 RAB15 CCDC77 COL14A1
SYN1 LRRC14B C19orf53 SLC26A9 UQCRC1 NPBWR2 PLEKHJ1 CERT1 CD70 ZPR1 SLC22A16 TMEM106A RNLS UBE2D1 CCDC39 ZNF674 XYLT1 PGBD3 PSMD9 TM9SF2 FBXL22 GGT7 ZBTB32 AFF2 KIAA1143
SFTA3 CYB561A3 KCNS1 ZDHHC21 FAABTP ABCC8 COMMD4 COPS9 PIGL TUT1 PIK3CD AK1 REEP3 TOP3A CPB1 CFD TRIM32 UAP1 FOXN3 FIGNL2 VAPB XKR5 TMEM127 TMEM132C TIMM8A
CFAP410 CCNL2 LILRB4 EGFR ARPIN-AP3S2 RUBCN AAAS PIK3R3 TSPAN17 ELL3 CDKN2C COX8C IZUMO2 PHYH ARVCF CST6 NDUFV1 FGF6 CLEC16A BAG3 ITGA9 ANKRD49 TRBV7-2 CDC45 ZNRF1
UQCC1 RBM20 CHMP1A ZNF417 NAPA ZNF114 KRT10 ATP2B3 BNIP3 LRP6 MMP17 POLR2G SYT17 EIF2AK2 CEP152 CCS ZSWIM8 CD4 ITGA2B ELMOD3 MX1 ZNF506 ENPP3 PARK7 PHRF1
DHRS7 TBC1D25 EPDR1 HOXD1 ZSCAN2 SLCO6A1 CKS1B SON BZW1 EXOG CHCHD1 ENDOD1 NSG2 CLDND1 ITM2A MAP3K8 SALL2 SMARCA4 TIAL1 DIAPH1 ACVR1C MSANTD4 NTRK3 FDFT1 MTRNR2L12
CCRL2 AADACL2 FAM218A ADRB1 FCHSD2 ITCH WDR1 IRX4 THUMPD1 PTGFRN TRIM35 KDM7A FADD PHF13 TOMM22 CNOT1 DCLRE1A PLIN1 CCNP NOMO1 SNX15 MED1 HOXD9 TBPL1 CCNDBP1
UNC5C FAM171A1 ATP13A4 SIMC1 GMNN KCNQ5 RNF39 PLEKHA7 ATAD1 NUP107 ITGB1BP2 AMBRA1 GOT2 NUDT12 FRZB KRT19 TRAF5 PRDM15 TRABD2B NTSR2 LRRC4C RASSF9 ENOSF1 CHST1 CD151
FAM8A1 MYOM3 RNPC3 MOGAT2 HIF1A HYAL2 ADAMTSL4 NT5C ZNF677 VPS13A TXNDC5 TP53I11 PRPF3 SYT11 ZNF451 FKSG49 LETM1 ZNF300 RAP2C PHACTR2 LRRC14 PUSL1 RAB7B CHPT1 H2AC7
RACK1 PLIN3 SPSB4 TMEM132D CEP295NL HNRNPK NIPSNAP1 ZNF780A DHX58 RAB33B ITGB1BP1 WNT3 LARP6 FGF18 TBL1X DBF4B OSM KNTC1 POLE UTY OR4K15 CCDC85C IKZF4 EIF1AY SRP19
AXIN1 DOCK4 TDRD9 LMTK1 RBL2 ALKBH1 LRRC8D FLI1 CDK8 TMEM237 PDGFA PIGA CHPF2 PDXP TSPYL4 KCNH7 WDSUB1 PIH1D1 ACTMAP WDR77 LINC03043 C11orf68 SUSD5 KAT6A LAMB2
